Organism: Danio rerio
Source: Alliance of Genome Resources disease annotations
Evidence codes: IEA electronic annotation

Associated genes (1):
- lama2 (laminin subunit alpha 2): implicated via orthology, IEA based on LAMA2 (Hsa)

Disease: autosomal recessive limb-girdle muscular dystrophy type 23
An autosomal recessive limb-girdle muscular dystrophy characterized by slowly progressive proximal muscle weakness primarily affecting the lower limbs and resulting in gait difficulties that has material basis in y homozygous or compound heterozygous mutation in the LAMA2 gene on chromosome 6q22.
Identifier: DOID:0061132
Synonyms: autosomal recessive limb-girdle muscular dystrophy 23; LGMDR23
Parent terms: is a autosomal recessive limb-girdle muscular dystrophy
